Gene list: TG(20:1(11Z)/18:0/20:2n6)
Species: Homo sapiens
Database: Harmonizome dataset HMDB Metabolites of Enzymes
Link: http://www.hmdb.ca/metabolites/HMDB50363
Set type: metabolite
Association: protein-metabolite associations by manual literature curation
Measurement: association by literature curation

Genes (34):
SLC27A1 LIPG PNLIP CETP APOB PNLIPRP2 LIPA CES1 APOC3 PNPLA4 CEL MTTP CPT1A APOA4 CPT2 MGLL LIPF DGAT2 LIPE PNLIPRP1 CPT1B LIPC CD36 APOA5 MOGAT3
APOA1 MOGAT1 LPL PNPLA3 P4HB APOE PLB1 MOGAT2 DGAT1
